Organism: Homo sapiens
Source: Rat Genome Database disease ontology annotations
Evidence codes: IAGP association of genotype and phenotype

Genes annotated directly (1):
- LAGE3 (L antigen family member 3): IAGP from ClinVar; IAGP from OMIM; IAGP from ClinVar PMID:25741868; 1 more

Disease: Galloway-Mowat syndrome 2
A Galloway-Mowat syndrome that has material basis in hemizygous mutation in the LAGE3 gene on chromosome Xq28.
Identifier: DOID:0080244
Synonyms: Galloway-Mowat syndrome 2, X-linked; GAMOS2; LAGE3-RELATED CONDITION
Parent terms: is a X-linked recessive disease; is a Galloway-Mowat syndrome
